D-dopachrome decarboxylase activity
Mus musculus, Gene Ontology annotations

Catalysis of the reaction: D-dopachrome + H+ = 5,6-dihydroxyindole + CO2.

Identifier: GO:0033981
Synonyms: dopachrome decarboxylase activity
Parent terms: is a carboxy-lyase activity
Aspect: molecular function
Evidence codes: IEA electronic annotation; ISO sequence orthology; ISS sequence or structural similarity

Genes annotated directly (1):
- Ddt (D-dopachrome tautomerase): enables, IEA; ISS; ISO
